Pathway: BIOCARTA_HIVNEF_PATHWAY
Species: Rattus norvegicus
Database: MSigDB C2, Enrichment Map gene sets
Note: members projected from human orthologs

Genes (52):
Actg1, Apaf1, Arhgdib, Bag4, Bcl2, Bid, Birc2, Birc3, Casp2, Casp3, Casp6, Casp7, Casp8, Casp9, Cflar, Chuk, Cradd, Daxx, Dffa, Dffb, Fadd, Fas, Faslg, Gsn, Lmna,
Lmnb1, Lmnb2, Map2k7, Map3k1, Map3k14, Mapk8, Mdm2, Nfkb1, Nfkbia, Numa1, Pak2, Parp1, Prkcd, Prkdc, Psen1, Psen2, Rasa1, Rb1, Rela, Ripk1, Sptan1, Tnf, Tnfrsf1a, Tnfrsf1b, Tradd,
Traf2, Xiap
